# basic amino acid transmembrane transporter activity (GO:0015174)

Organism: Danio rerio
Source: FishEnrichr library GO Molecular Function 2018
Set type: genes annotated to a Gene Ontology molecular function

Genes (12):
- slc7a1a (solute carrier family 7 member 1a)
- zgc:175280 (zgc:175280)
- slc7a1b (solute carrier family 7 member 1b)
- slc7a2 (solute carrier family 7 member 2)
- slc7a3a (solute carrier family 7 member 3a)
- slc38a3b (solute carrier family 38 member 3b)
- slc7a7 (solute carrier family 7 member 7)
- slc7a3b (solute carrier family 7 member 3b)
- tmem44 (transmembrane protein 44)
- slc38a3a (solute carrier family 38 member 3a)
- slc38a7 (solute carrier family 38 member 7)
- slc66a1 (solute carrier family 66 member 1)
